Organism: Gallus gallus
Source: miRDB v6.0
Method: targets predicted by MirTarget, scored from 50 to 100; a score above 80 is most likely real

Predicted targets, score 80 to 90 (19):
- FAM171A1 (family with sequence similarity 171, member A1)
- NFAT5 (nuclear factor of activated T-cells 5)
- NSUN4 (NOP2/Sun RNA methyltransferase family member 4)
- TRPC5 (transient receptor potential cation channel subfamily C member 5)
- ATXN10 (ataxin 10)
- ARAP3 (ArfGAP with RhoGAP domain, ankyrin repeat and PH domain 3)
- ZCCHC24 (zinc finger CCHC-type containing 24)
- NRCAM (neuronal cell adhesion molecule)
- MITD1 (microtubule interacting and trafficking domain containing 1)
- STK17A (serine/threonine kinase 17a)
- KLF6 (Kruppel like factor 6)
- MMEL1 (membrane metallo-endopeptidase-like 1)
- HMMR (hyaluronan mediated motility receptor)
- DPF3 (double PHD fingers 3)
- HAUS6 (HAUS augmin like complex subunit 6)
- ACOT8 (acyl-CoA thioesterase 8)
- FSBP (fibrinogen silencer binding protein)
- METTL4 (methyltransferase like 4)
- CHPT1 (choline phosphotransferase 1)

Predicted targets, score 90 to 100 (4):
- CNST (consortin, connexin sorting protein)
- CTCF (CCCTC-binding factor)
- MAML2 (mastermind like transcriptional coactivator 2)
- ZNF367 (zinc finger protein 367)

Transcript models since retired from RefSeq, score 80 or more (21):
- XM_015280202
- XM_015292584
- XM_015292586
- XM_015292588
- XM_015279120
- XM_015280371
- XM_015280741
- XM_015286924
- XM_015280515
- XM_015280683
- XM_015286922
- XM_015281993
- XM_015280228
- XM_015280580
- XM_015280096
- XM_419890
- XM_015280706
- XM_015280850
- XM_015292585
- XM_004940899
- XM_015281992

microRNA: gga-miR-1637
